Organism: Mus musculus
Source: Mouse Genome Informatics, Mammalian Phenotype annotations of single-gene genotypes

Genes whose perturbation gives this phenotype (27):
- Akr1a1 (aldo-keto reductase family 1, member A1): Akr1a1<Gt(OST222400)Lex>/Akr1a1<Gt(OST222400)Lex> PMID:20410296
- Alpl (alkaline phosphatase, liver/bone/kidney): Alpl<tm1Jlm>/Alpl<tm1Jlm> PMID:9056646
- Col1a1 (collagen, type I, alpha 1): Col1a1<Mov13>/Col1a1<+> PMID:2402497; Col1a1<Aga2>/Col1a1<+> PMID:18248096; Col1a1<m1Btlr>/Col1a1<m1Btlr> PMID:28916811; 3 more
- Col1a2 (collagen, type I, alpha 2): Col1a2<oim>/Col1a2<oim> PMID:8446583
- Creb3l1 (cAMP responsive element binding protein 3-like 1): Creb3l1<tm1Kaim>/Creb3l1<tm1Kaim> PMID:19767743
- Csf1 (colony stimulating factor 1 (macrophage)): Csf1<tm1.2Sabw>/Csf1<tm1.2Sabw> PMID:21958845
- Csf1r (colony stimulating factor 1 receptor): Csf1r<tm1Ers>/Csf1r<tm1Ers> PMID:15312244
- Ctsk (cathepsin K): Ctsk<tm1Ypl>/Ctsk<tm1Ypl> PMID:17210673; Ctsk<tm1Mbs>/Ctsk<tm1Mbs> PMID:16753017
- Fam20c (FAM20C, golgi associated secretory pathway kinase): Fam20c<tm1Lex>/Fam20c<tm1Lex> PMID:22732358
- Fgf23 (fibroblast growth factor 23): Fgf23<tm1Blan>/Fgf23<tm1Blan> PMID:15579309
- Fgfr3 (fibroblast growth factor receptor 3): Fgfr3<tm3.1Llm>/Fgfr3<+> PMID:37345656
- Glrb (glycine receptor, beta subunit): Glrb<spa>/Glrb<spa> PMID:4323808
- Gulo (gulonolactone (L-) oxidase): Gulo<sfx>/Gulo<sfx> PMID:11062347
- Hax1 (HCLS1 associated X-1): Hax1<tm1.1Gach>/Hax1<tm1.1Gach> PMID:20865787
- hl (hair loss): hl/hl PMID:13715315
- Id1 (inhibitor of DNA binding 1, HLH protein): Id1<tm1Zhu>/Id1<tm1Zhu> PMID:19956687
- Lrp5 (low density lipoprotein receptor-related protein 5): Lrp5<m1Btlr>/Lrp5<m1Btlr> PMID:33905568
- Myog (myogenin): Myog<tm1Whk>/Myog<tm1Whk> PMID:8393145
- Phf20 (PHD finger protein 20): Phf20<Gt(XN131)Byg>/Phf20<Gt(XN131)Byg> PMID:22072714
- Phospho1 (phosphatase, orphan 1): Phospho1<m1Jlm>/Phospho1<m1Jlm> PMID:20684022
- Ppib (peptidylprolyl isomerase B): Ppib<Gt(RST139)Byg>/Ppib<Gt(RST139)Byg> PMID:24968150
- Slc38a10 (solute carrier family 38, member 10): Slc38a10<tm1a(EUCOMM)Wtsi>/Slc38a10<tm1a(EUCOMM)Wtsi> PMID:24652767
- Suco (SUN domain containing ossification factor): Suco<Gt(KST050)Byg>/Suco<Gt(KST050)Byg> PMID:20440000
- Tent5a (terminal nucleotidyltransferase 5A): Tent5a<m1Mhda>/Tent5a<m1Mhda> PMID:26803617
- Tnfrsf11b (tumor necrosis factor receptor superfamily, member 11b (osteoprotegerin)): Tnfrsf11b<tm1Khs>/Tnfrsf11b<tm1Khs> PMID:9647741; Tnfrsf11b<tm1Wss>/Tnfrsf11b<tm1Wss> PMID:9573043
- Uros (uroporphyrinogen III synthase): Uros<tm1Cged>/Uros<tm1Cged> PMID:16314073
- Zmpste24 (zinc metallopeptidase, STE24): Zmpste24<tm1Sgy>/Zmpste24<tm1Sgy> PMID:15608054; Zmpste24<tm1Sgy>/Zmpste24<tm1Sgy> PMID:16484451

Phenotype: fragile skeleton
easily damaged or broken bones
Identifier: MP:0000061
Synonyms: brittle bones; fragile bones; general bone weakness; increased susceptibility to bone fracture; increased susceptibility to fractures
Parent terms: is a abnormal bone strength
